Organism: Homo sapiens
Source: miEAA, NPInter mature

microRNAs (9):
hsa-miR-130a-3p, hsa-miR-23a-3p, hsa-miR-23b-3p, hsa-miR-23c, hsa-miR-300, hsa-miR-342-3p, hsa-miR-381-3p, hsa-miR-485-3p, hsa-miR-539-3p

microRNA set: EMC8
